Dissecting Aneurysm
Rattus norvegicus, Rat Genome Database disease ontology annotations

An aneurysm caused by a tear in the TUNICA INTIMA of a blood vessel leading to interstitial HEMORRHAGE, and splitting (dissecting) of the vessel wall, often involving the AORTA. Dissection between the tunica intima and TUNICA MEDIA causes luminal occlusion. Dissection at the media, or between the media and the outer ADVENTITIA causes aneurismal dilation.

Identifier: DOID:9006045
Synonyms: Blood Vessel Dissection
Parent terms: is a Aneurysm
Child terms with annotated genes: Loeys-Dietz syndrome (12)
Evidence codes: ISO sequence orthology

Genes annotated directly (7):
- Agt (angiotensinogen): ISO from CTD PMID:17502491
- Col1a1 (collagen type I alpha 1 chain): ISO from CTD PMID:8757037
- Edn2 (endothelin 2): ISO PMID:11947982
- Mmp1 (matrix metallopeptidase 1): ISO PMID:15561045
- Smad3 (SMAD family member 3): ISO from CTD PMID:21217753
- Tgfbr1 (transforming growth factor, beta receptor 1): ISO from CTD PMID:22772368
- Tgfbr2 (transforming growth factor, beta receptor 2): ISO from CTD PMID:16027248

Further genes annotated to more specific terms (9):
Smad2 Abca3 Fbn2 Tgfb2 Tmpo Fbn1 Mylk Acox1 Tgfb3
